# left-handed Z-DNA binding

Organism: Sus scrofa
Source: Gene Ontology annotations
Aspect: molecular function
Evidence codes: IBA biological aspect of ancestor

Binding to DNA in the Z form, i.e. a left-handed helix in which the phosphate backbone zigzags.

Genes annotated directly (1):
- ZBP1 (Z-DNA binding protein 1): enables, IBA

Identifier: GO:0003692
Parent terms: is a double-stranded DNA binding
